microRNA set: coenzyme A metabolic process (GO:0015936)
Species: Homo sapiens
Database: miEAA, GO Annotations indirect mature

microRNAs (27):
- hsa-miR-10b-5p
- hsa-miR-93-5p
- hsa-miR-769-3p
- hsa-miR-320b
- hsa-miR-23b-3p
- hsa-miR-1260b
- hsa-miR-10a-3p
- hsa-miR-20a-5p
- hsa-miR-519d-3p
- hsa-miR-18a-3p
- hsa-miR-125b-5p
- hsa-miR-93-3p
- hsa-miR-9-5p
- hsa-miR-149-5p
- hsa-miR-361-5p
- hsa-miR-877-3p
- hsa-miR-106b-5p
- hsa-miR-484
- hsa-miR-21-5p
- hsa-miR-17-5p
- hsa-miR-221-3p
- hsa-miR-22-3p
- hsa-miR-33a-5p
- hsa-miR-324-3p
- hsa-miR-1229-3p
- hsa-miR-92a-3p
- hsa-miR-20b-5p
